Organism: Homo sapiens
Source: Enrichr library Rummagene signatures
Set type: gene sets mined from supplementary tables of open-access papers
Resource: https://rummagene.com/

Labelled down (269):
A2M, ABCA1, ABCA12, ABCG1, ABHD10, ABITRAM, ADAM9, AGR2, AKAP9, ALDH1L2, ALPK2, ANKRD2, ANXA3, AP5M1, APOLD1, ARF4, ARX, ASAH2, ATP10A, ATP2B1, ATP6V1C2, AVL9, BAAT, BDP1, BMP4,
C3, CACNA1D, CARNMT1, CASP8AP2, CCDC80, CCL2, CCN1, CCN2, CCNT2, CCP110, CD164, CD302, CDC42BPG, CDC42SE2, CDC50A, CDH4, CDRT4, CEACAM1, CEACAM5, CEACAM6, CEACAM7, CEMIP2, CEP126, CFB, CFH,
CIPC, COL12A1, COL3A1, COL4A6, COL5A1, COL6A3, CXCL5, CXCL6, CYP26B1, DAG1, DGKE, DGKH, DLC1, DNAJB4, DNAJC7, DOP1A, DRD1, DSC2, DST, DUSP16, DUSP8, E2F3, EBI3, EFEMP1, EGR1,
ELMOD2, ELOVL5, EMP1, ERCC5, EXT1, FAM111A, FBN2, FCGBP, FGA, FGB, FGF2, FGFRL1, FGG, FGL1, FILIP1, FN1, FNBP1L, FOXA2, FOXA3, FRAS1, FRMD5, GALNT4, GALNT5, GBP1, GBP2,
GBP3, GCC2, GGT5, GLIPR1, GOLGA4, GOLM2, GPATCH2L, GPR180, GREM1, GSAP, HAVCR1, HLF, HNF4A, HPGD, HR, HRH1, HSD17B1, HSPA1A, HSPA1B, IGSF10, IL1RAP, ITGB6, JUN, KIF5B, KITLG,
KLF9, KRT4, KRT80, LAMC2, LBHD1, LCLAT1, LCN2, LEAP2, LEPR, LEPROT, LGR6, LMO7, LONRF2, LPGAT1, LRRCC1, MAML2, MAP1LC3B, MAP1LC3B2, MARCHF4, MBNL2, MCAM, MGAM, MGAT2, MOB1B, MRPL38,
MT1X, MT2A, MTURN, MUC5B, MYD88, MYH9, MYOF, MYSM1, N4BP2, NEMP2, NID2, OCLN, ORAI3, OXTR, PAX6, PBRM1, PBX1, PDGFB, PDP2, PEAR1, PJA1, PLEK2, PLK2, PLS1, PLXNA2,
POC1B-GALNT4, POLK, POPDC1, PPIG, PPP3CA, PRICKLE2, PRR15, PSG1, PSG3, PSG4, PSG6, PSG7, PSG8, PSG9, PTAR1, RAD50, RASGRP1, RBMS2, RESF1, RNF13, ROCK2, RP2, RTN4RL1, SACS, SAT1,
SELENBP1, SEMA3B, SERPINB8, SH3BP1, SLC12A2, SLC2A14, SLC2A3, SLC35A3, SLC35A5, SLC35F3, SLC35F6, SLC40A1, SLC4A7, SLC7A2, SLC7A6, SNU13, SPARC, SPATA18, SPX, SRPX2, STK32B, STK4, SUSD2, SYNE1, SYNPO2,
SYT11, SYTL2, TAB3, TC2N, TGFB2, TGFBR3, TGIF2, THBD, TM4SF19, TM4SF4, TMC7, TMED5, TMEM79, TMOD1, TMSB4X, TNC, TPR, TRAF1, TRIM32, TRIM67, TSEN15, TSN, TSPAN13, TTN, TXNIP,
UNC13D, USP53, VAMP7, WASHC4, WDFY1, XPR1, YTHDF2, YY2, ZBED6, ZBTB11, ZC3H10, ZDHHC20, ZHX1, ZMAT3, ZNF185, ZNF585A, ZNF585B, ZNF641, ZNF711

Set: PMC8116339-41419 2021 3763 MOESM4 ESM.xlsx-down-gene Id
Study: PMC8116339
